adenine transport
Macaca mulatta, Gene Ontology annotations

The directed movement of adenine, 6-aminopurine, into, out of or within a cell, or between cells, by means of some agent such as a transporter or pore.

Identifier: GO:0015853
Synonyms: adenine transmembrane transport
Parent terms: is a purine nucleobase transport
Aspect: biological process
Evidence codes: IBA biological aspect of ancestor; IEA electronic annotation

Genes annotated directly (1):
- SLC29A2 (solute carrier family 29 member 2): involved in, IBA; IEA
